Organism: Homo sapiens
Source: miEAA, miRPathDB GO Biological process mature

microRNAs (10):
hsa-miR-126-3p hsa-miR-143-3p hsa-miR-182-5p hsa-miR-200b-3p hsa-miR-200c-3p hsa-miR-21-5p hsa-miR-24-3p hsa-miR-29a-3p hsa-miR-29b-3p hsa-miR-429

microRNA set: regulation of endothelial cell apoptotic process
